ARFGAP3 (Homo sapiens): relations recorded in curated interaction databases

ARFGAP3 interacts with ADI1 (BioGRID) [PMID 26344197]; ALK (IntAct/BioGRID) [PMID 35384245]; ANKRD36B (BioGRID) [PMID 33961781]; APP (BioGRID) [PMID 21832049]; ARF1 (BioGRID) [PMID 26344197, 35844135]; ARF3 (BioGRID) [PMID 35844135]; ARF4 (BioGRID) [PMID 35844135]; ARF5 (BioGRID) [PMID 35844135]; ARFGAP1 (BioGRID) [PMID 26344197]; ARFGAP2 (BioGRID) [PMID 33961781]; ATP2A1 (BioGRID) [PMID 34079125]; ATXN3 (IntAct) [PMID 32814053]; B3GAT1 (BioGRID) [PMID 34079125]; BACE2 (IntAct) [PMID 32814053]; BET1 (IntAct/BioGRID) [PMID 29568061]; BICD1 (BioGRID) [PMID 28718761]; BICD2 (BioGRID) [PMID 28718761]; CAPZB (BioGRID) [PMID 35271311]; CAV1 (BioGRID) [PMID 34079125]; CBX5 (IntAct) [PMID 32814053]; CCDC102B (IntAct/BioGRID) [PMID 28514442]; CCDC6 (BioGRID) [PMID 35384245]; CCT5 (IntAct) [PMID 32814053]; CD14 (IntAct/BioGRID) [PMID 21988832]; CDC42 (BioGRID) [PMID 31871319].
ARFGAP3 interacts with CEP128 (IntAct/BioGRID) [PMID 26638075]; CFAP184 (BioGRID) [PMID 33961781]; CFTR (IntAct) [PMID 35156780, 36012204]; CRYAA (IntAct) [PMID 32814053]; CXCL8 (IntAct/BioGRID) [PMID 21988832]; CYP2C9 (BioGRID) [PMID 34079125]; DERL1 (BioGRID) [PMID 34079125]; DNM2 (IntAct) [PMID 32814053]; DUSP16 (BioGRID) [PMID 33961781]; DYNC1H1 (IntAct) [PMID 32814053]; DYNLT1 (BioGRID) [PMID 26638075]; EBAG9 (BioGRID) [PMID 34079125]; EGLN3 (IntAct/BioGRID) [PMID 26972000]; ELOVL5 (BioGRID) [PMID 34079125]; EMD (BioGRID) [PMID 34079125]; EPHA8 (IntAct/BioGRID) [PMID 35384245]; ERGIC1 (BioGRID) [PMID 34079125]; ERGIC2 (BioGRID) [PMID 34079125]; ESR1 (IntAct/BioGRID) [PMID 31527615]; FGFR1 (IntAct/BioGRID) [PMID 35384245]; FGFR4 (IntAct/BioGRID) [PMID 35384245]; FKBP8 (BioGRID) [PMID 32877691]; FLT4 (IntAct/BioGRID) [PMID 35384245]; FURIN (BioGRID) [PMID 34709727]; GIPC1 (IntAct) [PMID 32814053].
ARFGAP3 interacts with GJA1 (IntAct/BioGRID) [PMID 32814053, 34079125]; GJD3 (BioGRID) [PMID 34079125]; HSD17B10 (BioGRID) [PMID 26344197]; HSD17B11 (BioGRID) [PMID 34079125]; HSD3B7 (BioGRID) [PMID 34079125]; HSPA1A (BioGRID) [PMID 33961781]; HSPA1B (BioGRID) [PMID 33961781]; HSPA7 (BioGRID) [PMID 33961781]; HSPB1 (IntAct) [PMID 32814053]; HTT (IntAct) [PMID 23275563, 32814053]; IFITM3 (BioGRID) [PMID 34709727]; IGF1R (IntAct/BioGRID) [PMID 35384245]; INS (BioGRID) [PMID 32457219]; KLK6 (IntAct) [PMID 32814053]; LAMP3 (BioGRID) [PMID 34079125]; LAMTOR1 (BioGRID) [PMID 34079125]; LIME1 (IntAct/BioGRID) [PMID 32296183]; MAPK6 (IntAct/BioGRID) [PMID 26972000]; MARCKS (BioGRID) [PMID 34079125]; MKS1 (IntAct/BioGRID) [PMID 26638075]; MUSK (IntAct/BioGRID) [PMID 35384245]; NDUFS5 (IntAct) [PMID 32814053]; NDUFV1 (IntAct) [PMID 32814053]; NEFL (IntAct) [PMID 32814053]; NTAQ1 (IntAct/BioGRID) [PMID 28514442, 33961781].
ARFGAP3 interacts with NTRK1 (IntAct/BioGRID) [PMID 35384245]; NTRK3 (IntAct/BioGRID) [PMID 35384245]; OTULINL (BioGRID) [PMID 31056421]; PANX1 (BioGRID) [PMID 34079125]; PCM1 (BioGRID) [PMID 35384245]; PEX1 (IntAct) [PMID 32814053]; PLEC (IntAct/BioGRID) [PMID 27173435]; PPIP5K2 (IntAct/BioGRID) [PMID 27173435]; PRDX6 (IntAct) [PMID 32814053]; PRPS1 (IntAct) [PMID 32814053]; PTGS1 (IntAct) [PMID 32814053]; PXMP2 (BioGRID) [PMID 34079125]; RAB11A (BioGRID) [PMID 34079125, 37232246]; RAB25 (BioGRID) [PMID 37232246]; RAB3B (BioGRID) [PMID 34079125]; RAB4A (BioGRID) [PMID 34079125, 37232246]; RAB5A (BioGRID) [PMID 34079125]; RAB6A (IntAct) [PMID 32814053]; RAB9A (BioGRID) [PMID 34079125]; RAD23A (IntAct) [PMID 32814053]; RET (IntAct/BioGRID) [PMID 35384245]; RHOA (BioGRID) [PMID 31871319]; RHOG (BioGRID) [PMID 31871319]; RHOT2 (BioGRID) [PMID 32877691]; RNF11 (IntAct) [PMID 32814053].
ARFGAP3 interacts with RNF43 (BioGRID) [PMID 34702444]; RPN2 (BioGRID) [PMID 34079125]; RTN4IP1 (IntAct/BioGRID) [PMID 32296183]; S100A2 (BioGRID) [PMID 33961781]; SEC61B (BioGRID) [PMID 34079125]; SEC62 (BioGRID) [PMID 34079125]; SERPINH1 (IntAct) [PMID 32814053]; SHPK (BioGRID) [PMID 26186194]; SMAD2 (BIND/HPRD) [PMID 15761153]; SNAPC4 (BioGRID) [PMID 35271311]; SNCA (IntAct) [PMID 32814053]; STX4 (BioGRID) [PMID 34079125]; STX6 (BioGRID) [PMID 34079125]; SYNE3 (BioGRID) [PMID 34079125]; SYPL1 (IntAct/BioGRID) [PMID 32296183]; TCTE1 (IntAct) [PMID 26638075]; TGFBR2 (IntAct) [PMID 32814053]; TGOLN2 (IntAct/BioGRID) [PMID 29568061]; TMEM17 (IntAct/BioGRID) [PMID 26638075]; TMEM216 (IntAct/BioGRID) [PMID 26638075]; TMT1A (BioGRID) [PMID 34079125]; TPPP3 (BioGRID) [PMID 26344197]; TRIM26 (IntAct/BioGRID) [PMID 26496610]; TRIM67 (BioGRID) [PMID 36215168]; TTR (IntAct) [PMID 32814053].
ARFGAP3 interacts with VIM (BioGRID) [PMID 34079125]; WFS1 (IntAct) [PMID 32814053]; XPO1 (BioGRID) [PMID 26673895]; ZDHHC17 (IntAct/BioGRID) [PMID 24705354]; ZFPL1 (BioGRID) [PMID 34079125]; ZRANB1 (BioGRID) [PMID 35944360].